Gene set: neuroepithelial cell differentiation
Species: Homo sapiens
Database: Harmonizome dataset GO Biological Process Annotations 2023
Description: The process in which epiblast cells acquire specialized features of neuroepithelial cells. (Gene Ontology, GO_0060563)
Link: http://amigo.geneontology.org/amigo/term/GO_0060563
Set type: biological process
Association: gene-biological process associations from curated gene annotations
Measurement: association by literature curation

Genes (8):
BCCIP DSPP FGF8 MAP1B SOX11 SOX4 TUBB2A WNT11
